# hsa-miR-4640-3p

Organism: Homo sapiens
Source: Harmonizome dataset TargetScan Predicted Nonconserved microRNA Targets
Set type: microRNA
Association: target gene-microRNA associations predicted using nonconserved miRNA seed sequences
Measurement: association by computational motif search

Genes (253):
MORF4L1, CSMD1, TSPY4, FOXJ2, STUM, INO80, ERP29, EXOSC1, BTD, TSPY3, ZC3H6, SNTB1, EEF1AKMT3, ZMYND11, TSPY2, TSPY1, PAGR1, XKRX, GATC, ARL17A, SIMC1, C22orf46P, NRXN2, WDR83, CALHM5,
STAT5B, FOXRED2, PHF1, ZBTB34, RO60, KIAA1328, ABHD14B, PAQR6, ZNF217, MYO6, BAX, ST6GALNAC6, RGR, MGA, MYCL, SLC46A1, POLA1, ZMYND12, SORBS1, COL19A1, NUMB, FCGR1A, SP6, WFIKKN2, DNAJC14,
STK33, UQCRB, TMEM79, LARP4, ASB2, CEP162, ATP5MC3, BTG2, DSCC1, HTR3A, ARSD, CDH1, USP18, LHX4, RNF157, CIAO1, SYNPO, MAB21L4, IL34, ACTN1, GPM6A, PPP5C, CECR2, TULP1, PHF21B,
CCDC9, B4GALT3, LDB1, CD320, EXPH5, TANC2, BCL2L13, PDE4B, GOLGA1, NYAP1, ATXN7L1, DCDC2, SLC10A2, GON4L, DNHD1, FABP2, TRAPPC13, MTNAP1, DUXA, RNF103-CHMP3, MVD, TMED10, BHMT, UBFD1, FAM76A,
FAIM2, MARK2, FUZ, IGSF10, CHMP3, ATF6B, ATP6AP2, KIAA1614, NOM1, IDS, SEMA3G, SRRM1, SEMA3D, GTPBP2, EDA, NOTUM, FBXL20, ESRRA, PEX5, PHF8, AFDN, TLX3, MSANTD4, ZWINT, ENPEP,
KLHDC7B, FBXO10, OXNAD1, UBP1, LPAR2, FAM3A, TIMM8B, PLEKHH2, SMO, SLC30A2, KCNIP3, CYB561D1, TSPAN11, TPK1, CD4, TBCE, DCTN4, SMIM10, DDX6, SNN, PSMD8, FPR3, LRRC75A, PATZ1, CLIP2,
ZMAT4, SLC25A34, STX17, SNX20, CLSPN, TOR3A, MAPK11, PRPF18, RTP1, NSUN6, CNGA2, ZFP62, GDF10, ALDH1L2, PTGS1, CT62, CYFIP1, DYNC1I1, ZSCAN25, PLAAT3, VAV1, SP140, FBXO32, CNTN2, TMEM86A,
MS4A10, VIRMA, QDPR, ATP8B1, LONRF3, ZMAT2, NUP210, ZNF227, UNC5A, EDIL3, WSCD2, CRTC3, STXBP4, RAE1, PPA2, TMEM192, PLA2G3, ARID4A, LRRC4, CLEC12A, SPINDOC, PDZD7, RAB1A, GCC1, LDLR,
CXCR6, WNT2B, OSBP2, GPR179, LAMTOR3, SFPQ, FADS2, SHMT1, DISC1, LIMD2, ID1, ETF1, CLN5, DELEC1, DCLK3, B4GALNT1, SLC4A1, SCG3, KLF12, RACGAP1, SUV39H2, PDXDC1, COL26A1, RASL11B, PIP4K2C,
TSPYL1, UFM1, PRDM8, STC2, DAPK1, TRIM39, SH3D19, P2RY6, QTMAN, ZCCHC17, DAG1, SECISBP2L, DNAJC30, GIPR, CBLC, CDC42SE2, TSN, MOB3C, RASSF3, MYO1D, AFTPH, RINL, TIMCC, RBFOX2, CELF1,
SKA2, ACTR1B, NANOS2

Link: http://www.targetscan.org/cgi-bin/targetscan/vert_70/targetscan.cgi?mirg=hsa-miR-4640-3p
